Phenotype: abnormal hair shaft melanin granule shape
Species: Mus musculus
Database: Mouse Genome Informatics, Mammalian Phenotype annotations of single-gene genotypes
Description: the form of pigment polymers in the hair shaft differs compared to controls
Identifier: MP:0009273
Parent terms: is a abnormal hair shaft melanin granule morphology

Genes whose perturbation gives this phenotype (3):
- Lyst (lysosomal trafficking regulator): Lyst<bg>/Lyst<bg> PMID:5590154
- Rhbdf2 (rhomboid 5 homolog 2): Rhbdf2<cub>/Rhbdf2<cub> PMID:12573256
- Slc24a5 (solute carrier family 24, member 5): Slc24a5<tm1Lex>/Slc24a5<tm1Lex> PMID:18424845
